Organism: Danio rerio
Source: Gene Ontology annotations
Aspect: molecular function
Evidence codes: IDA direct assay; IEA electronic annotation; IPI physical interaction; ISS sequence or structural similarity; NAS non-traceable author statement

Genes annotated directly (20):
- arnt2 (aryl hydrocarbon receptor nuclear translocator 2): enables, NAS PMID:11072074
- bnip1a (BCL2 interacting protein 1a): enables, IPI with bcl2a (has input bcl2a) PMID:23725763
- bnip1b (BCL2 interacting protein 1b): enables, IPI with bcl2a (has input bcl2a) PMID:23725763
- cbfb (core-binding factor subunit beta): enables, IPI with UniProtKB:Q01196 PMID:11110689
- dlg4b (discs large MAGUK scaffold protein 4b): enables, IPI with nhsl1b (has input nhsl1b) PMID:21693519
- f11r.1 (F11 receptor, tandem duplicate 1): enables, IPI with jam2a (has input jam2a) PMID:25119047
- her11 (hairy-related 11): enables, IPI with her5 PMID:15590746
- mafga (MAF bZIP transcription factor G a): enables, IPI with nfe2 PMID:15207702
- mafk (MAF bZIP transcription factor K): enables, IPI with nfe2 PMID:15207702; IPI with nfe2 PMID:15654768
- mavs (mitochondrial antiviral signaling protein): enables, IPI with ifih1 (has input ifih1) PMID:24116956
- mc5ra (melanocortin 5a receptor): enables, IDA PMID:30400043
- mc5rb (melanocortin 5b receptor): enables, IDA PMID:30400043
- nfe2 (nuclear factor, erythroid 2): enables, IPI with mafga PMID:15207702; IPI with mafgb PMID:15207702; IPI with maff PMID:15207702
- nhsl1b (NHS-like 1b): enables, IPI with scrib (has input scrib) PMID:21693519; IPI with dlg4b (has input dlg4b) PMID:21693519
- pou5f3 (POU domain, class 5, transcription factor 3): enables, IPI with vox (has input vox) PMID:23364327; IPI with sox32 (has input sox32) PMID:23364327
- ppp1cb (protein phosphatase 1, catalytic subunit, beta isozyme): enables, IPI with ppp1r12a (has input ppp1r12a) PMID:24040418
- ppp1cbl (protein phosphatase 1, catalytic subunit, beta isoform, like): enables, IPI with ppp1r12a (has input ppp1r12a) PMID:24040418
- ror2 (receptor tyrosine kinase-like orphan receptor 2): enables, IPI with wnt11f2 (has input wnt11f2) PMID:24928507
- scrib (scribble planar cell polarity protein): enables, IPI with nhsl1b (has input nhsl1b) PMID:21693519
- wnt11f2 (wnt 11, family member 2): enables, IPI with ror2 (has input ror2) PMID:24928507

Genes annotated directly: enables, IEA (54):
si:ch1073-159d7.5, taf3, si:dkey-23a13.22, rragd, nfyba, pole4, h3-3a, taf9, zgc:174863, zgc:114046, drap1, hist1h2a10, hist2h3c, si:dkey-261m9.11, abtb2b, taf4b, si:dkey-108k21.11, si:ch73-368j24.13, cenpw, h2ax, taf8, sos1, zgc:173552, abtb3b, si:ch211-113a14.25,
sos2, supt3h, rragcb, cenpx, si:dkey-108k21.24, si:dkey-261m9.6, taf6l, hist1h2a4, si:ch211-113a14.15, hist1h2a5, micu1, si:dkey-261m9.19, si:ch73-368j24.5, cenpt, hist2h2l, unm_sa38659, si:ch211-113a14.7, abtb2a, hist2h3ca1, jam3a, taf4l, si:ch1073-153i20.5, taf4, abtb3a, si:cabz01068815.1,
jam3b, macroh2a1, h2az2a, si:ch211-113a14.17

Genes annotated directly: enables, ISS (13):
atf4a, chuk, mettl3, miga1, miga2, pafah1b1a, pafah1b1b, qtrt2, sephs1, slc51a, tenm3, tenm4, tpma

GO term: protein heterodimerization activity
Binding to a nonidentical protein to form a heterodimer.
Identifier: GO:0046982
Parent terms: is a protein dimerization activity
